microRNA set: MUL1
Species: Homo sapiens
Database: miEAA, NPInter mature

microRNAs (10):
hsa-miR-891a-5p, hsa-miR-93-3p, hsa-miR-30a-3p, hsa-miR-892b, hsa-miR-30d-3p, hsa-miR-9-3p, hsa-miR-30e-3p, hsa-miR-873-5p, hsa-miR-106b-3p, hsa-miR-558
